# GO0051082 unfolded protein binding

Organism: Mus musculus
Source: miEAA, miRWalk GO mature

microRNAs (17):
mmu-let-7b-5p, mmu-miR-324-3p, mmu-miR-340-5p, mmu-miR-7b-5p, mmu-miR-136-5p, mmu-miR-425-5p, mmu-miR-362-5p, mmu-miR-301b-3p, mmu-miR-26a-5p, mmu-miR-9-5p, mmu-miR-223-3p, mmu-miR-30e-5p, mmu-miR-190a-5p, mmu-miR-297a-5p, mmu-miR-15a-5p, mmu-miR-149-5p, mmu-miR-181a-5p
